Organism: Caenorhabditis elegans
Source: WormEnrichr library PPI Hubs BioGRID 2018
Set type: interaction partners of the named gene

Genes (10):
- C54E10.6 (Protein MNN4-like)
- dyb-1 (Dystrobrevin-1)
- eif-2gamma (protein-synthesizing GTPase)
- klp-11 (Kinesin-like protein)
- lin-15B (Protein lin-15B)
- lin-36 (Protein lin-36)
- npp-7 (RanBP2-type domain-containing protein)
- pat-12 (Protein pat-12)
- rsa-2 (Regulator of spindle assembly protein 2)
- tpst-2 (Putative protein-tyrosine sulfotransferase)

Gene set: ifb-2
